# complement component C3b binding

Organism: Mus musculus
Source: Gene Ontology annotations
Aspect: molecular function
Evidence codes: IBA biological aspect of ancestor; IEA electronic annotation; IGI genetic interaction; IPI physical interaction; ISO sequence orthology

Binding to a C3b product of the complement cascade.

Genes annotated directly (8):
- Itgb2 (integrin beta 2): enables, IGI with C3 (positively regulates phagocytosis, engulfment; positively regulates amyloid-beta clearance; occurs in microglial cell) PMID:20199584
- Vsig4 (V-set and immunoglobulin domain containing 4): enables, IBA; ISO
- Itgam (integrin alpha M): enables, IGI with C3 (positively regulates phagocytosis, engulfment; positively regulates amyloid-beta clearance; occurs in microglial cell) PMID:20199584
- Cfhr4 (complement factor H-related 4): enables, IPI with UniProtKB:P01024 PMID:17028856; IBA
- Cr1l (complement C3b/C4b receptor 1 like): enables, ISO
- Cfh (complement component factor h): enables, IPI with C3 (has input C3) PMID:16023208; IPI with UniProtKB:P01024 PMID:17028856; IBA
- Phb1 (prohibitin 1): enables, IEA; ISO
- Cfhr2 (complement factor H-related 2): enables, IPI with UniProtKB:P01024 PMID:17028856; IBA

Complexes and other annotated entities (1):
- Integrin alphaM-beta2 complex: enables, IGI with C3 (positively regulates phagocytosis, engulfment; positively regulates amyloid-beta clearance; occurs in microglial cell) PMID:20199584

Identifier: GO:0001851
Parent terms: is a opsonin binding; is a complement binding
